# Marfan Mass Spec

Organism: Homo sapiens
Source: Enrichr library Enrichr Users Contributed Lists 2020
Set type: gene lists contributed by users
Resource: https://maayanlab.cloud/Enrichr

Genes (151):
ACLY, ACTN1, ACTN4, ALDOA, AMOT, ANXA1, ANXA2, ANXA2P2, ANXA5, ANXA6, AP2A2, ARF4, ARL8A, ARPC2, ARPC4, BFSP1, BRWD1, BZW1, CALD1, CALR, CAP1, CAPZB, CAV1, CD276, CD59,
CENPE, CIC, CKAP4, CMC2, COTL1, CPNE5, CPNE7, CRYAB, CSRP1, DDX17, DDX5, DHX15, DHX9, DNHD1, ECE1, ENAH, ERCC8, ESYT1, EXD2, FAS, FLNA, FLNB, FLNC, FSCN1, GANAB,
GNS, GPC4, GSTO1, GSTP1, HSPB1, HYOU1, IL25, ILF3, KLC1, LAMA1, LAMC1, LAMP1, LAMP2, LDHA, LDHB, LMAN1, LMAN2, LMLN, LMNA, LRP1, MAP1B, MATR3, MIF, MMP2, MRC2,
MYH10, MYH14, MYH9, MYOF, NAA25, NCOR2, NOP2, NPC1, P4HA1, PCLO, PDIA3, PDIA4, PDIA6, PGAM1, PGAM4, PHB2, PIF1, PKD1, PKN1, PLD3, PLOD1, PPIA, PPIB, PRDX1, PRDX2,
PRDX4, PRDX5, PRDX6, PRKDC, PXDN, RAB10, RAB12, RAB1A, RAB2A, RAB3A, RAB5A, RAB6A, RAB6C, RAB6D, RAB7A, RAB7B, RAB8A, RACK1, RAP2B, RHOB, RPN1, RPN2, RRAS, RRBP1, RTN4,
RYR1, SFPQ, SND1, SRRT, SSH1, STIP1, STRAP, STT3A, THOC3, TKT, TMED7, TMED7-TICAM2, TPBG, TPM3, TPM4, TSN, UBA1, UBE2K, UCHL1, UGDH, UVSSA, WDR5B, WDR76, XIRP2, XRCC5,
XRCC6
